Organism: Homo sapiens
Source: DGIdb

Targets (4):
- AR (androgen receptor): DTC
- HSD11B1 (hydroxysteroid 11-beta dehydrogenase 1): TTD
- SLCO1B1 (solute carrier organic anion transporter family member 1B1): inhibitor; GuideToPharmacology
- SLCO1B3 (solute carrier organic anion transporter family member 1B3): inhibitor; GuideToPharmacology

Compound: GLYCYRRHIZIC ACID
